Gene list: Frontotemporal Lobar Degeneration
Species: Homo sapiens
Database: Enrichr library DisGeNET
Set type: genes associated with a disease
Resource: https://www.disgenet.org

Genes (97):
- RAN (RAN, member RAS oncogene family)
- TNF (tumor necrosis factor)
- RBM45 (RNA binding motif protein 45)
- DCUN1D1 (defective in cullin neddylation 1 domain containing 1)
- APOE (apolipoprotein E)
- PSEN2 (presenilin 2)
- SIGMAR1 (sigma receptor chaperone 1)
- NPC1 (NPC intracellular cholesterol transporter 1)
- MIR590 (microRNA 590)
- SQSTM1 (sequestosome 1)
- PRMT8 (protein arginine methyltransferase 8)
- PIN1 (peptidylprolyl cis/trans isomerase, NIMA-interacting 1)
- HMBS (hydroxymethylbilane synthase)
- SNAP25 (synaptosome associated protein 25)
- NELFE (negative elongation factor complex member E)
- NOS3 (nitric oxide synthase 3)
- SUGP1 (SURP and G-patch domain containing 1)
- H2AX (H2A.X variant histone)
- HNRNPA3 (heterogeneous nuclear ribonucleoprotein A3)
- PNO1 (partner of NOB1 homolog)
- PCBP2 (poly(rC) binding protein 2)
- DCTN4 (dynactin subunit 4)
- IL6 (interleukin 6)
- CSF2 (colony stimulating factor 2)
- VCP (valosin containing protein)
- MATR3 (matrin 3)
- RBM8A (RNA binding motif protein 8A)
- HNRNPA1P10 (heterogeneous nuclear ribonucleoprotein A1 pseudogene 10)
- FNDC3A (fibronectin type III domain containing 3A)
- SEPTIN11
- DCTN1 (dynactin subunit 1)
- CCL8 (C-C motif chemokine ligand 8)
- PRNP (prion protein (Kanno blood group))
- IGFALS (insulin like growth factor binding protein acid labile subunit)
- GTF2H1 (general transcription factor IIH subunit 1)
- OPTN (optineurin)
- UBAP1 (ubiquitin associated protein 1)
- INA (internexin neuronal intermediate filament protein alpha)
- HFE (homeostatic iron regulator)
- MAPT (microtubule associated protein tau)
- HLA-DRB1 (major histocompatibility complex, class II, DR beta 1)
- TMEM106B (transmembrane protein 106B)
- TBK1 (TANK binding kinase 1)
- TARDBP (TAR DNA binding protein)
- SYP (synaptophysin)
- RRM2 (ribonucleotide reductase regulatory subunit M2)
- NPC2 (NPC intracellular cholesterol transporter 2)
- SLPI (secretory leukocyte peptidase inhibitor)
- LRRK2 (leucine rich repeat kinase 2)
- RAP1GAP (RAP1 GTPase activating protein)
- BDNF (brain derived neurotrophic factor)
- GFAP (glial fibrillary acidic protein)
- KHDRBS1 (KH RNA binding domain containing, signal transduction associated 1)
- APP (amyloid beta precursor protein)
- SLC1A3 (solute carrier family 1 member 3)
- FOXP2 (forkhead box P2)
- SNCA (synuclein alpha)
- IL18 (interleukin 18)
- C9orf72 (C9orf72-SMCR8 complex subunit)
- MAK16 (MAK16 homolog)
- FUS (FUS DNA/RNA binding protein)
- BLZF1 (basic leucine zipper nuclear factor 1)
- PTBP1 (polypyrimidine tract binding protein 1)
- TMEM40 (transmembrane protein 40)
- TREM2 (triggering receptor expressed on myeloid cells 2)
- RIMS2 (regulating synaptic membrane exocytosis 2)
- LAMC2 (laminin subunit gamma 2)
- GRN (granulin precursor)
- UBQLN2 (ubiquilin 2)
- EIF3K (eukaryotic translation initiation factor 3 subunit K)
- VEGFA (vascular endothelial growth factor A)
- VSNL1 (visinin like 1)
- CDC7 (cell division cycle 7)
- SOD1 (superoxide dismutase 1)
- BAG1 (BAG cochaperone 1)
- PSEN1 (presenilin 1)
- CHMP2B (charged multivesicular body protein 2B)
- SP4 (Sp4 transcription factor)
- RBMS3 (RNA binding motif single stranded interacting protein 3)
- NOS1 (nitric oxide synthase 1)
- WNT2 (Wnt family member 2)
- CCL2 (C-C motif chemokine ligand 2)
- NUP62 (nucleoporin 62)
- UNC119 (unc-119 lipid binding chaperone)
- SOD2 (superoxide dismutase 2)
- DCN (decorin)
- ATXN2 (ataxin 2)
- LSM2 (LSM2 homolog, U6 small nuclear RNA and mRNA degradation associated)
- PPA1 (inorganic pyrophosphatase 1)
- LY6G6F (lymphocyte antigen 6 family member G6F)
- YWHAQ (tyrosine 3-monooxygenase/tryptophan 5-monooxygenase activation protein theta)
- SRRM2 (serine/arginine repetitive matrix 2)
- STH (saitohin)
- HNRNPA1 (heterogeneous nuclear ribonucleoprotein A1)
- CST3 (cystatin C)
- PFN1 (profilin 1)
- TAF15 (TATA-box binding protein associated factor 15)
